Globin
Caenorhabditis elegans, WormCat

Genes (36):
glb-7 glb-21 glb-29 glb-4 glb-31 glb-5 glb-32 glb-33 glb-13 glb-30 glb-18 glb-11 glb-16 glb-26 glb-12 glb-1 glb-9 glb-23 glb-3 glb-34 glb-10 glb-2 glb-15 glb-22 glb-14
T19C4.5 glb-17 gfi-1 glb-25 glb-24 glb-28 glb-20 glb-8 glb-6 glb-19 glb-27
